Set: radiation-effects
Species: Homo sapiens
Database: Harmonizome dataset Phosphosite Textmining Biological Term Annotations
Set type: biological term
Association: protein-biological term associations by occurrence of biological term in abstracts of publications describing phosphosite on protein
Measurement: association by text-mining

Genes (193):
RPS6, RELA, CCNB1, NFKBIA, RPS6KA3, RPS6KA5, CDK1, RGS9, SRC, MITF, TIE1, MDC1, TAOK1, TBX2, BRCA2, MDM4, ARHGEF7, RAD9A, SIAH2, CDK9, UIMC1, GABRA1, EGFR, CTNNB1, GLRA3,
SIPA1L1, AKT1, MDM2, ELAVL1, ZFP36, VIM, NR3C1, MYH9, GSK3A, MAP3K11, PPP1R2, ACP1, PPP1R1B, WWOX, SHC1, KCNK2, H2AX, FEN1, PDC, MYC, PITPNB, CDKN2D, RB1, TP53BP1, ATF2,
IP6K2, H2BC15, PPARGC1A, ATRIP, KCNJ11, DOK1, GABRB3, KCND2, CTBP1, EIF4EBP1, NPM1, PNPT1, XRCC4, LATS2, NBN, TOP1, RPS6KA1, KAT5, NFE2L2, YAP1, PDE6H, NEK11, BARD1, CHRNA7, EEF2,
PRKDC, FANCD2, SNAP25, PIP4K2B, XPA, PRKCZ, HERC2, GRK7, TRPV1, ELK1, RPS6KA4, CLK2, RAD17, GRK1, PDE6G, TP73, EIF2S1, CDC25B, TLK1, MAPK10, TAOK3, PRKCB, NTRK2, BAD, GRM7,
APLF, PTK2, RPA2, TOPBP1, DBF4, RAD51, CREB1, PHF20, BLM, MARS1, TEK, GTF2I, CABP4, USF1, MAPK3, SCN10A, TRIM28, P2RX3, NABP2, SMPD1, GRIA1, PRKCD, HSPB1, APP, CACNA1B,
RHO, H2AC13, STT3A, PARN, PPP1CA, DLG4, STK11, NHEJ1, AURKA, FOXM1, BRCA1, JUN, MCM4, PRKCA, PRDX1, H3-3B, STAT1, SP1, IGFBP3, RARA, CDC25A, NCAM1, MAP3K7, STAT3, ATR,
MAPKAPK2, CDKN1A, GSK3B, H3C1, ATM, SMC3, RAD52, MAPK1, EIF2AK4, GRIA2, POLH, TFAP2A, NCF1, MYL12B, CAMK2B, FOS, CHEK2, STK17B, CDC25C, NIBAN1, MAPK14, YWHAG, CCND1, APLP2, MAPK8,
ATF1, CHEK1, CDK2, CLSPN, GJA1, USP7, ERCC3, E2F3, OPN4, BUB1, SMC1A, KCNJ1, ABL1, RPS6KB1, PBK, TP53, MTOR, DCLRE1C
